exocyst
Candida albicans SC5314, Gene Ontology annotations

A vesicle tethering complex peripherally associated with the plasma membrane that determines where vesicles dock and fuse. At least eight complex components are conserved between yeast and mammals.

Identifier: GO:0000145
Synonyms: exocyst complex; Sec6/8 complex
Parent terms: is a vesicle tethering complex; part of cell cortex
Aspect: cellular component
Evidence codes: IBA biological aspect of ancestor; ISO sequence orthology; ISS sequence or structural similarity

Genes annotated directly (9):
- EXO70 (GTP-Rho binding exocyst subunit): part of, ISO PMID:20693302; IBA
- EXO84 (exocyst subunit): part of, ISO PMID:20693302; IBA
- RCY1 (Rcy1p): part of, IBA
- SEC10 (exocyst subunit): part of, IBA
- SEC15 (Rab GTPase-binding exocyst subunit): part of, IBA
- SEC3 (GTP-Rho binding exocyst subunit): part of, ISO PMID:20693302; IBA
- SEC5 (exocyst subunit): part of, ISS PMID:17504812; IBA
- SEC6 (SNARE-binding exocyst subunit): part of, ISO PMID:20693302; IBA
- SEC8 (exocyst subunit): part of, ISO PMID:20693302; IBA
